ACHE
Homo sapiens, miEAA, NPInter mature

microRNAs (23):
- hsa-miR-152-3p
- hsa-miR-2277-3p
- hsa-miR-503-5p
- hsa-miR-3139
- hsa-miR-148a-3p
- hsa-miR-28-3p
- hsa-miR-22-3p
- hsa-miR-145-3p
- hsa-miR-199b-3p
- hsa-miR-658
- hsa-miR-3182
- hsa-miR-708-3p
- hsa-miR-148b-3p
- hsa-miR-4303
- hsa-miR-147a
- hsa-miR-20b-3p
- hsa-miR-615-3p
- hsa-miR-767-3p
- hsa-miR-1825
- hsa-miR-199a-3p
- hsa-miR-513a-3p
- hsa-miR-582-3p
- hsa-miR-5195-3p
